microRNA set: Cajal body organization (GO:0030576)
Species: Homo sapiens
Database: miEAA, GO Annotations indirect mature

microRNAs (11):
hsa-miR-6509-3p, hsa-miR-4705, hsa-miR-3692-3p, hsa-miR-324-5p, hsa-miR-302c-5p, hsa-miR-4436b-5p, hsa-miR-106b-3p, hsa-miR-124-3p, hsa-miR-455-3p, hsa-miR-4719, hsa-miR-320a-3p
